Organism: Homo sapiens
Source: Enrichr library Rummagene signatures
Set type: gene sets mined from supplementary tables of open-access papers
Resource: https://rummagene.com/

Labelled up (111):
ACKR3, ACTA2, ACVR2A, ADGRD1, ADM, AK4, AK4P3, AMIGO2, ANGPT1, AQP1, ARRDC4, ASPN, ASS1, B3GALT2, C3, CCL2, CCN4, CDH10, CEACAM21, CEBPD, CEMIP, CH25H, CHAC1, CITED2, CLIC3,
COL11A1, COL12A1, COL8A1, CSTA, CTH, CYP1B1, DAB2, DDIT3, DDIT4, DKK2, DPP4, ECM2, EFEMP1, EGR2, F3, FBN2, FGF2, FIBIN, FNDC1, FTH1, GASK1B, GATA6, GDF15, GLS, GRAMD2B,
HAPLN1, HMCN1, HSPB3, IFI27, IFI27L1, IFI27L2, IFIT1, IFIT1B, IGDCC4, IL20RB, IL6, ITGBL1, JAM2, LMCD1, LOXL4, LRRN3, LRRN4CL, LUM, LURAP1L, MAMDC2, MFAP5, MGARP, MKX, MME, MX1,
MX2, NUAK1, NUPR1, PAPPA, PDPN, PGRMC2, PLCB4, PLSCR4, PODNL1, PRSS12, PRSS23, PTX3, RASSF2, RCAN2, RDH10, RGCC, ROR1, SERTAD4, SESN2, SGCD, SLC7A11, SLIT3, SOX9, SPATA18, STAT4,
STC2, SULF2, SYNPO2, TNFRSF11B, TNFSF4, TPD52L1, TUFT1, TXNIP, USP53, VGLL3, WNT5A

Gene list: PMC7930333-Table 1.XLSX-Exp 1-2 Up-Regulated genes-Unnamed 8
Study: PMC7930333
